Organism: Gallus gallus
Source: Gene Ontology annotations
Aspect: biological process
Evidence codes: IBA biological aspect of ancestor; IEA electronic annotation

Genes annotated directly (3):
- LOC112530906 (sodium/glucose cotransporter 2-like): involved in, IBA
- HNF1A (HNF1 homeobox A): involved in, IEA
- SLC5A1 (solute carrier family 5 member 1): involved in, IBA

GO term: renal D-glucose absorption
A renal system process in which D-glucose is taken up from the collecting ducts and proximal and distal loops of the nephron. In non-mammalian species, absorption may occur in related structures.
Identifier: GO:0035623
Synonyms: glucose reabsorption; nephron glucose absorption; renal glucose absorption
Parent terms: is a renal absorption; is a D-glucose transmembrane transport
